Organism: Saccharomyces cerevisiae S288C
Source: Saccharomyces Genome Database phenotype annotations

Genes whose perturbation gives this phenotype (2):
- MCA1 (Ca(2+)-dependent cysteine protease MCA1): null, classical genetics PMID:18463984
- GSH1 (glutamate--cysteine ligase): null, classical genetics PMID:18463984

Phenotype: viability: increased (cadmium nitrate)
Parent terms: is a viability: increased
